Gene set: 16611997-Table2
Species: Homo sapiens
Database: Harmonizome dataset GeneSigDB Published Gene Signatures
Study: PMID:16611997
Link: http://genesigdb.org/genesigdb/signaturedetail.jsp?signatureId=16611997-Table2
Set type: PubMedID
Association: gene-PubMedID associations by PubMedID of publication reporting gene signature
Measurement: association by data aggregation

Genes (128):
MCM6 BUB1 GFER BCL2L1 FOXM1 PMAIP1 INCENP COL15A1 TNNI1 KIF5B SRC MYH1 AURKA CDKN1A CHRDL1 MKI67 COL9A3 CCNB2 CDKN1C UNG TPM1 COL19A1 HMGB3 MYH2 TACC3
NGFR POLH PRC1 KIF20A TGFB2 PDGFRA KIF11 SFXN1 AURKB FOS CRYAB SIM1 GADD45G KDR CDCA3 DMPK BDNF DLX3 TTLL1 FAS POLK BTG2 LRP2 POLA1 RBBP4
CLU CEND1 TNFRSF10B MYH3 NEUROD6 KIF23 KIF2C MCM7 MCM4 MMP13 ANKRD1 NCAPD2 MPG EBF2 MMP2 PDGFA NNAT BIRC5 RAD51AP1 TGM2 TSLP VAV1 MXD3 TP53INP1 CENPE
PLK1 UHRF1 ACTC1 ID4 MAD2L1 CRABP1 CCNA2 CASP7 TOP2A MYH11 NIPSNAP1 LMNB1 CENPA PAWR WT1 NTF3 SUV39H2 RND3 API5 MYL1 IGFBP5 BUB1B CDC6 HELLS PERP
MCM5 CCNB1 TNNC2 BMP4 NCAPG PLAGL1 COL10A1 FEN1 REST MYH6 ALCAM DKK2 GPC3 TGFBR1 BAK1 EFNA3 MYL11 PPP1R15A PROX1 TPH1 TGFBI BMP6 CENPH MYOM1 CTNND2
CDC25C TNNC1 RAD18
